Charcot-Marie-Tooth disease axonal type 2CC
Homo sapiens, Alliance of Genome Resources disease annotations

A Charcot-Marie-Tooth disease type 2 that has material basis in heterozygous mutation in the NEFH gene on chromosome 22q12.

Identifier: DOID:0110180
Synonyms: Charcot-Marie-Tooth neuropathy, type 2CC; CMT2CC
Parent terms: is a Charcot-Marie-Tooth disease type 2; is a autosomal dominant disease
Evidence codes: IAGP association of genotype and phenotype

Associated genes (1):
- NEFH (neurofilament heavy chain): implicated, IAGP
